Organism: Caenorhabditis elegans
Source: WormBase phenotype annotations

Genes whose perturbation gives this phenotype (52):
- acox-1.1 (Acyl-coenzyme A oxidase acox-1.1): (RNAi) WBPaper00061476
- affl-2 (AF4/FMR2 C-terminal homology domain-containing protein): (allele) WBPaper00059863
- atfs-1 (Stress activated transcription factor atfs-1): (RNAi) WBPaper00043917
- B0261.5 (uncharacterized protein): (RNAi) WBPaper00029008
- B0261.6 (DUF4015 domain-containing protein;DUF4968 domain-containing protein): (RNAi) WBPaper00029008
- C16D2.1 (Skp1-related protein): (allele) WBPaper00038321
- C25G6.3 (AMP-dependent synthetase/ligase domain-containing protein): (RNAi) WBPaper00061476
- cat-4 (GTP cyclohydrolase 1): (RNAi) WBPaper00061476
- daf-16 (Forkhead box protein O): (allele) WBPaper00032093
- daf-2 (Insulin-like receptor subunit beta;Protein kinase domain-containing protein;receptor protein-tyrosine kinase): (RNAi) WBPaper00029007
- daf-22 (Non-specific lipid-transfer protein-like 2): (RNAi) WBPaper00061476
- eak-7 (MTOR-associated protein MEAK7): (allele) WBPaper00036472
- eat-2 (Neuronal acetylcholine receptor subunit eat-2): (allele) WBPaper00029008
- flp-21 (GLGPRPLRF-amide): (allele) WBPaper00038142
- gcy-23 (Receptor-type guanylate cyclase gcy-23): (allele) WBPaper00031874
- gcy-8 (Receptor-type guanylate cyclase gcy-8): (allele) WBPaper00031874
- gro-1 (C2H2-type domain-containing protein): (allele) WB:WBVar00144808
- gsk-3 (Glycogen synthase kinase-3): (RNAi) WBPaper00061476
- hsb-1 (Heat shock factor-binding protein 1): (allele) WBPaper00036472
- hsf-1 (Heat shock transcription factor hsf-1): (RNAi) WBPaper00005901
- hsp-1 (Heat shock protein hsp-1): (RNAi) WBPaper00042465
- hsp-90 (Heat shock protein 90): (RNAi) WBPaper00042465
- ife-2 (Eukaryotic translation initiation factor 4E-2): (allele) WBPaper00029008; (RNAi) WBPaper00029008
- ifg-1 (MIF4G domain-containing protein): (RNAi) WBPaper00029008
- isp-1 (Cytochrome b-c1 complex subunit Rieske, mitochondrial): (allele) WBPaper00045263
- jmjd-3.1 (JmjC domain-containing protein;Lysine-specific demethylase jmjd-3.1): (allele) WBPaper00048387
- jun-1 (BZIP domain-containing protein;Transcription factor jun-1): (allele) WBPaper00038321
- lea-1 (Plant Late Embryo Abundant (LEA) related): (RNAi) WBPaper00062424
- let-363 (Target of rapamycin homolog): (RNAi) WBPaper00029008
- lsm-1 (U6 snRNA-associated Sm-like protein LSm1): (allele) WBPaper00047010
- mir-34 (ncRNA): (allele) WBPaper00040404
- natc-1 (Protein MAK10 homolog): (allele) WBPaper00045887
- npr-1 (Neuropeptide receptor npr-1): (allele) WBPaper00038142
- nuo-6 (NADH dehydrogenase): (allele) WBPaper00045263
- osm-9 (Ion transport domain-containing protein): (allele) WBPaper00038142
- oxy-4 (putative cytosolic Fe-S cluster assembly factor oxy-4): (allele) WBPaper00033040
- pak-2 (Serine/threonine-protein kinase pak-2): (RNAi) WBPaper00061476
- pig-1 (Maternal embryonic leucine zipper kinase): (RNAi) WBPaper00061476
- R13H8.3 (ncRNA): (allele) WBPaper00032093
- R13H8.4 (ncRNA): (allele) WBPaper00032093
- R13H8.5 (ncRNA): (allele) WBPaper00032093
- R13H8.6: (allele) WBPaper00032093
- rle-1 (Regulation of longevity by E3 ubiquitin-protein ligase): (allele) WBPaper00029081
- rpl-36 (Large ribosomal subunit protein eL36): (RNAi) WBPaper00043917
- rpl-9 (Large ribosomal subunit protein uL6): (RNAi) WBPaper00029008
- rps-15 (Small ribosomal subunit protein uS19): (RNAi) WBPaper00029008
- rps-15A (Ribosomal Protein, Small subunit): (RNAi) WBPaper00029008
- rps-6 (Small ribosomal subunit protein eS6): (RNAi) WBPaper00029008
- rsks-1 (Ribosomal protein S6 kinase beta): (RNAi) WBPaper00029008
- tax-4 (Cyclic nucleotide-gated channel): (allele) WBPaper00031874
- ttx-1 (Homeobox protein ttx-1): (allele) WBPaper00031874
- ttx-3 (LIM/homeobox protein ttx-3): (allele) WBPaper00031874

Further genes annotated to more specific terms (31):
scl-1, T07D3.10, sumv-2, alg-2, yap-1, flp-14, lin-52, exl-1, gcn-2, isw-1, mes-4, lys-7, T07D3.11, frpr-19, mes-3, gsto-1, cdr-1, mrg-1, ogt-1, F56A4.3, gst-10, lin-35, alg-1, acdh-11, tra-3,
C09G4.4, cmk-1, cpl-1, mes-2, shc-1, mes-6

Phenotype: organism heat response variant
Any variation in the state or activity of an organism (in terms of movement, gene expression, etc.) in response to heat (high temperatures above the optimal temperature for that organism), compared to control.
Identifier: WBPhenotype:0001273
Parent terms: is a organism temperature response variant
Child terms with annotated genes: organism heat hypersensitive (20); high temperature induced L1 arrest (10); noxious heat avoidance defective (3)
